GlyGen Glycosylated Proteins
Organism: Homo sapiens
Source: Harmonizome
Proteins glycosylated by saccharide ligands from glycosylation site citations

G53435KM: MMP9
G98481KT: PLAT, PLAU
G57939IT: CD59
G72886NH: BTN1A1, CD59, CLU, EPO, UMOD
G71051TA: FOLR1, ITGB1, LAMC1, LUM, SCARB2
G23345GE: UMOD
G97765TT: CELA3B, EGFR, VWF
G16407EV: FN1, FSIP2, ITGA3, LYVE1
G07932PU: MUC2
G76478FT: AMY1C, LTF
G84155GY: ARSA, HEXB
G31483BB: TIMP1
G51287LK: CD59, IGHG1, IGHG4, LTBP1
G24954RW: CGA, TSHB
G67895PX: CP
G28096RS: CLU
G96719MC: EPO
G61330YQ: PSAP
G23870PO: MUC2
G17791VR: ICAM3
G75221WP: CFH
G01954BU: IGHM
G03889MY: IGHM
G53985AY: CGA, CGB3
G41424HD: CSN3
G03754YM: EGFR
G71013KY: IGHG1, IGHG2, IGHG3, IGHG4, VWF
G87875QF: CLU
G92617LF: PLAT
G23729WG: ACE2, AHSG, APOLD1, KNG1, PLG
